Simpson-Golabi-Behmel syndrome type 2
Danio rerio, Alliance of Genome Resources disease annotations

A syndrome that has material basis in mutation in the OFD1 gene on chromosome Xp22 and is characterized by developmental delay, macrocephaly, and respiratory problems.

Identifier: DOID:0080342
Synonyms: SGBS2
Parent terms: is a X-linked recessive disease; is a syndrome; is a Multiple Abnormalities
Evidence codes: IEA electronic annotation

Associated genes (1):
- ofd1 (OFD1 centriole and centriolar satellite protein): implicated via orthology, IEA based on OFD1 (Hsa)
